# intracellular transport of virus

Organism: Arabidopsis thaliana
Source: Gene Ontology annotations
Aspect: biological process
Evidence codes: IMP mutant phenotype

The directed movement of a virus, or part of a virus, within the host cell.

Genes annotated directly (2):
- PCAP1 (plasma-membrane associated cation-binding protein 1): acts upstream of or within, IMP PMID:22511869
- SGR4 (Vesicle transport v-SNARE family protein): acts upstream of or within, IMP PMID:30150314

Identifier: GO:0075733
Synonyms: egress of virus within host cell; intracellular transport of viral material; movement of virus within host cell; viral genome transport in host cell
Parent terms: is a biological process involved in symbiotic interaction; is a transport of virus; part of viral life cycle
